Organism: Danio rerio
Source: Gene Ontology annotations
Aspect: cellular component
Evidence codes: IBA biological aspect of ancestor; IEA electronic annotation

Genes annotated directly (1):
- si:ch211-236d3.4 (si:ch211-236d3.4): is active in, IBA | located in, IEA

Genes annotated directly: located in, IEA (10):
dctn4 afap1 palld evla afap1l1a fermt2 dixdc1b dst evlb coro1cb

Genes annotated directly: is active in, IBA (9):
fhl3b, pdlim3b, pdlim2, bloc1s6, si:ch211-218o21.4, daam1b, fhl3a, zyx, pdlim7

Genes annotated directly: colocalizes with, IBA (4):
- gas2l1 (growth arrest specific 2 like 1)
- gas2l2 (growth arrest specific 2 like 2)
- xirp1 (xin actin binding repeat containing 1)
- xirp2a (xin actin binding repeat containing 2a)

GO term: stress fiber
A contractile actin filament bundle that consists of short actin filaments with alternating polarity, cross-linked by alpha-actinin and possibly other actin bundling proteins, and with myosin present in a periodic distribution along the fiber.
Identifier: GO:0001725
Synonyms: stress fibre
Parent terms: is a actomyosin; is a contractile actin filament bundle
